Organism: Mus musculus
Source: Gene Ontology annotations
Aspect: biological process
Evidence codes: IDA direct assay; IEA electronic annotation; IGI genetic interaction; IMP mutant phenotype; ISO sequence orthology; ISS sequence or structural similarity

Genes annotated directly (36):
- Col3a1 (collagen, type III, alpha 1): involved in, IMP (occurs in dermis) PMID:29551664; IMP (occurs in vascular system) PMID:29551664; IEA
- Nfix (nuclear factor I/X): acts upstream of or within, IMP PMID:32393888
- Hoxa13 (homeobox A13): acts upstream of or within, IMP PMID:18483557
- Col9a1 (collagen, type IX, alpha 1): acts upstream of or within, IMP (occurs in knee mesenchyme) PMID:8197187; IMP (occurs in hyaline cartilage) PMID:8197187
- Prickle1 (prickle planar cell polarity protein 1): involved in, IMP PMID:29450535
- Mir140 (microRNA 140): acts upstream of or within, IMP PMID:20466812
- Abcg2 (ATP binding cassette subfamily G member 2 (Junior blood group)): acts upstream of or within, IMP (occurs in brain) PMID:22545122; IDA (occurs in fibro/adipogenic progenitor cell) PMID:28463231; IMP (occurs in lung) PMID:28463231
- Prlh (prolactin releasing hormone): acts upstream of or within, IMP PMID:19033670
- Nanos1 (nanos C2HC-type zinc finger 1): acts upstream of or within, IGI with Rb1 PMID:25100735
- Col2a1 (collagen, type II, alpha 1): acts upstream of or within, IMP (occurs in skeletal joint) PMID:11237662 | involved in, IEA
- Pdgfrb (platelet derived growth factor receptor, beta polypeptide): acts upstream of or within, IMP PMID:17143286
- Rb1 (RB transcriptional corepressor 1): acts upstream of or within, IGI with Nanos1 PMID:25100735
- Ctnnb1 (catenin beta 1): acts upstream of or within, IMP PMID:18635608
- Trp53inp2 (transformation related protein 53 inducible nuclear protein 2): acts upstream of or within, IMP (occurs in skeletal muscle tissue) PMID:24713655
- Wwtr1 (WW domain containing transcription regulator 1): involved in, IMP (part of heart process; occurs in heart) PMID:23918388; IEA
- Gnas (GNAS complex locus): acts upstream of or within, IMP (occurs in skin) PMID:20427744
- Errfi1 (ERBB receptor feedback inhibitor 1): acts upstream of or within, IMP PMID:19439667; IMP PMID:22975324
- Bap1 (Brca1 associated protein 1): involved in, IMP (occurs in extramedullary cell) PMID:22878500
- Kcnj1 (potassium inwardly-rectifying channel, subfamily J, member 1): acts upstream of or within, IMP (occurs in metanephros) PMID:12122007
- Scx (scleraxis scleraxis bHLH transcription factor): involved in, IMP (occurs in connective tissue) PMID:18802027
- Ankrd11 (ankyrin repeat domain 11): acts upstream of or within, IMP PMID:17986521
- Trim32 (tripartite motif-containing 32): acts upstream of or within, IMP (occurs in soleus) PMID:19155210; IMP (occurs in tibialis anterior) PMID:19155210
- Yap1 (yes-associated protein 1): involved in, IMP (part of heart process; occurs in heart) PMID:23918388; IEA
- Ascl3 (achaete-scute family bHLH transcription factor 3): involved in, IMP (occurs in duct of salivary gland; occurs in acinus of salivary gland) PMID:21377457
- Acaca (acetyl-Coenzyme A carboxylase alpha): acts upstream of or within, IMP (occurs in plasma) PMID:17210641
- Itgb1 (integrin beta 1 (fibronectin receptor beta)): involved in, ISO
- Fam3d (FAM3 metabolism regulating signaling molecule D): acts upstream of or within, IMP (occurs in colon) PMID:33219235
- Abcc1 (ATP-binding cassette, sub-family C member 1): acts upstream of or within, IMP (occurs in brain) PMID:22545122
- Perp (PERP, TP53 apoptosis effector): involved in, IMP PMID:22515648
- Stk11 (serine/threonine kinase 11): acts upstream of or within, IMP (occurs in bulbourethral gland of male) PMID:18381428; IMP (occurs in epithelium of seminal vesicle) PMID:18381428; IMP (occurs in urethra) PMID:18381428; IMP (occurs in prostate epithelium) PMID:18381428
- Col11a2 (collagen, type XI, alpha 2): acts upstream of or within, IMP (occurs in skeletal joint) PMID:11237662
- Sox9 (SRY (sex determining region Y)-box 9): involved in, IMP PMID:20056916
- Abcb1b (ATP-binding cassette, sub-family B member 1B): acts upstream of or within, IMP (occurs in brain) PMID:22545122
- Nfib (nuclear factor I/B): acts upstream of or within, IMP PMID:32393888
- Ccn2 (cellular communication network factor 2): acts upstream of or within, IMP (occurs in intervertebral disc) PMID:23839921
- Cd34 (CD34 antigen): involved in, ISS; IEA; ISO

Further genes annotated to more specific terms (229):
Hspb1, Cntnap5b, Nod2, Cdhr1, Cntnap5c, Adrb2, Arnt, Clrn1, Nphp4, Lrrk1, Usp45, Frem2, Coro1a, Slc39a8, Prrc1, Epsti1, Creb1, Zeb2, Tex15, Wdr36, Gnat2, Kras, Sh3gl2, Ccdc154, Traf6,
Prdx5, Angpt1, Ptgs1, Lipa, Htr4, Ercc6, Dlg1, Xiap, Gata1, Il7, Muc13, Crb2, Idua, Nxnl2, Bbs2, Alpl, Slc1a1, Abca4, Rab3d, Vhl, Rp1, Cib2, Ncdn, Nox4, Comp,
Mip, Il17a, Lca5, Spata7, Pbld1, Tmem216, Dram2, Ank, Tnfsf11, Inava, Abcc6, Map1a, Il10ra, Akt3, P2rx7, Tub, Cdh23, Pth1r, Ptk2b, Cep290, Add1, Vps54, Pbld2, Rac3, Flt3l,
Ildr2, Cxadr, Piwil4, Cdh3, Tpp1, Mks1, Ank3, Tjp1, Pantr2, Ahr, Slc2a1, Poc1b, Bsg, Enpp1, Ada, Vps13b, Vstm4, Prdm14, Nos3, Frem1, Slc28a3, Ccr2, Muc4, Cngb1, Nphp3,
Gata2, Crb1, Vsig1, Trgc1, Slc28a2, Tlr9, Rac2, Snx10, Tjp2, Rp1l1, Adora1, Atp1b2, Ift80, Sod1, Lsr, Ctss, Pth, Pde6a, Muc2, Naglu, Bbs4, Ush1g, Bax, Bbs12, Frem3,
Arap1, Slc12a2, Bbln, Pkp3, Acp5, Fras1, Pcdh15, Cracd, Tspan12, Strap, Brinp1, Klhl10, Bdkrb2, Rac1, Ihh, Rpa1, Cytl1, Ptgs2, Muc5ac, Ext1, Cd2ap, Gpr55, Tcirg1, Il20rb, Cbl,
Ush1c, Aipl1, Bbs1, Esrrb, Aldh1a1, Mak, Gigyf2, Mbp, Ildr1, Mtf1, Prom1, Nfkbiz, Rpe65, Tff2, Mfsd2a, Cldn5, Wnk3, Abcc8, Rbp4, Fsip1, Gcnt2, Ush2a, Notch1, Epg5, Ocln,
Ptpn11, Minar2, Hnf1a, Ldb1, Col14a1, Zfp830, Gusb, Cd7, F2r, Fh1, Ccdc66, Scrib, Whrn, Elp6, Rho, Saxo6, Adgrv1, Adora2a, Sash3, Prkaca, Fosl2, Bcl2, Clcn3, Kmt2a, Tns3,
Bbs10, Ndp, Tjp3, Vegfa, Stk39, Rab28, Iqcb1, Slc28a2b, Tff3, Src, Foxc1, Srf, Apbb2, Tlr4, Flt3, Ldb2, Crocc, Ifnb1, Cln8, Mkks, Atf1, Nxnl1, Ctsk, Tff1, Tuba1a,
Smo, Tulp1, Csf1, Rab7

GO term: tissue homeostasis
A homeostatic process involved in the maintenance of an internal steady state within a defined tissue of an organism, including control of cellular proliferation and death and control of metabolic function.
Identifier: GO:0001894
Parent terms: is a anatomical structure homeostasis; part of multicellular organismal-level homeostasis
Child terms with annotated genes: retina homeostasis (70); epithelial structure maintenance (41); maintenance of blood-brain barrier (22); maintenance of lens transparency (8); bone resorption (33); homeostasis of number of cells within a tissue (54); inhibition of non-skeletal tissue mineralization (9); cartilage homeostasis (6)
